Organism: Homo sapiens
Source: MSigDB 2026.2.Hs, Human Phenotype Ontology

Members (40):
- MT-TF (mitochondrially encoded tRNA phenylalanine)
- ALX3 (ALX homeobox 3)
- FLCN (folliculin)
- MT-TH (mitochondrially encoded tRNA histidine)
- MT-ND5 (mitochondrially encoded NADH dehydrogenase 5)
- ABCC6 (ATP binding cassette subfamily C member 6)
- AP2S1 (adaptor related protein complex 2 subunit sigma 1)
- FUZ (fuzzy planar cell polarity protein)
- MT-TP (mitochondrially encoded tRNA proline)
- APC (APC regulator of Wnt signaling pathway)
- LEMD3 (LEM domain containing 3)
- MT-TQ (mitochondrially encoded tRNA glutamine)
- MEN1 (menin 1)
- MSTO1 (misato mitochondrial distribution and morphology regulator 1)
- ENPP1 (ectonucleotide pyrophosphatase/phosphodiesterase 1)
- PRDM10 (PR/SET domain 10)
- VANGL1 (VANGL planar cell polarity protein 1)
- ZSWIM6 (zinc finger SWIM-type containing 6)
- KRAS (KRas proto-oncogene, GTPase)
- MT-TL1 (mitochondrially encoded tRNA leucine 1 (UUA/G))
- CDKN2B (cyclin dependent kinase inhibitor 2B)
- PIK3CA (phosphatidylinositol-4,5-bisphosphate 3-kinase catalytic subunit alpha)
- ALX1 (ALX homeobox 1)
- MFN2 (mitofusin 2)
- SPRED1 (sprouty related EVH1 domain containing 1)
- MT-TS2 (mitochondrially encoded tRNA serine 2 (AGU/C))
- KCTD1 (potassium channel tetramerization domain containing 1)
- MT-RNR1 (mitochondrially encoded 12S RNA)
- GNA11 (G protein subunit alpha 11)
- CDKN1B (cyclin dependent kinase inhibitor 1B)
- AKT1 (AKT serine/threonine kinase 1)
- MT-TK (mitochondrially encoded tRNA lysine)
- ALDH3A2 (aldehyde dehydrogenase 3 family member A2)
- BMPR1A (bone morphogenetic protein receptor type 1A)
- VANGL2 (VANGL planar cell polarity protein 2)
- HEPACAM (hepatic and glial cell adhesion molecule)
- MT-TS1 (mitochondrially encoded tRNA serine 1 (UCN))
- PTEN (phosphatase and tensin homolog)
- FGFR1 (fibroblast growth factor receptor 1)
- TBXT (T-box transcription factor T)

Set: HP_MULTIPLE_LIPOMAS
Multiple lipomas. The presence of multiple lipomas (a type of benign tissue made of fatty tissue). [https://orcid.org/0009-0006-4530-3154]
Exact source: HP:0001012
